Organism: Drosophila melanogaster
Source: Alliance of Genome Resources disease annotations
Evidence codes: IEA electronic annotation

Associated genes (7):
- Ccn (Ccn): marker via orthology, IEA based on CCN1 (Hsa)
- CG7560 (uncharacterized protein): implicated via orthology, IEA based on MTHFR (Hsa)
- NPFR (Neuropeptide F receptor): marker via orthology, IEA based on NPY1R (Hsa), NPY5R (Hsa)
- raskol (raskol): implicated via orthology, IEA based on DAB2IP (Hsa)
- sNPF-R (short neuropeptide F receptor): marker via orthology, IEA based on NPY1R (Hsa), NPY2R (Hsa)
- Spn28Dc (Serpin 28Dc): marker via orthology, IEA based on SERPINE1 (Hsa)
- TrpA1 (Transient receptor potential cation channel A1): marker via orthology, IEA based on Trpa1 (Rno)

Disease: peripheral artery disease
An artery disease that is characterized by build up of plaque in the arteries that carry blood to your head, organs, and limbs.
Identifier: DOID:0050830
Synonyms: peripheral arterial disease; peripheral arterial diseases; peripheral artery diseases
Parent terms: is a artery disease; is a atherosclerosis; is a peripheral vascular disease
